Organism: Homo sapiens
Source: miEAA, NPInter mature

microRNAs (54):
hsa-miR-603, hsa-miR-620, hsa-miR-650, hsa-miR-1197, hsa-miR-744-3p, hsa-miR-19a-3p, hsa-miR-382-3p, hsa-miR-27b-3p, hsa-miR-1270, hsa-miR-4644, hsa-miR-520f-3p, hsa-miR-412-3p, hsa-miR-10a-3p, hsa-miR-24-2-5p, hsa-miR-544a, hsa-miR-4306, hsa-miR-302a-3p, hsa-miR-432-3p, hsa-miR-582-3p, hsa-miR-133b, hsa-miR-27a-3p, hsa-miR-5688, hsa-miR-2113, hsa-miR-3140-3p, hsa-miR-765,
hsa-miR-10b-3p, hsa-miR-369-3p, hsa-miR-3168, hsa-miR-3130-3p, hsa-miR-1243, hsa-miR-512-3p, hsa-miR-4269, hsa-miR-196b-3p, hsa-miR-185-3p, hsa-miR-495-3p, hsa-miR-30e-3p, hsa-miR-561-3p, hsa-miR-549a-3p, hsa-miR-4277, hsa-miR-148b-3p, hsa-miR-186-3p, hsa-miR-374b-3p, hsa-miR-133a-3p, hsa-miR-30b-3p, hsa-miR-30c-1-3p, hsa-miR-1322, hsa-miR-139-3p, hsa-miR-219a-1-3p, hsa-miR-374a-3p, hsa-miR-548s,
hsa-miR-367-3p, hsa-miR-30a-3p, hsa-miR-19b-1-5p, hsa-miR-30d-3p

microRNA set: PCDH10
